retinal cone dystrophy 4
Xenopus laevis, Alliance of Genome Resources disease annotations

A cone dystrophy that has material basis in homozygous mutation in the CACNA2D4 gene on chromosome 12p13.

Identifier: DOID:0081023
Synonyms: CACNA2D4-RELATED CONDITION; CACNA2D4-RELATED DISORDERS; CACNA2D4-RELATED RETINOPATHY; RCD4
Parent terms: is a cone dystrophy; is a retinitis pigmentosa
Evidence codes: IEA electronic annotation

Associated genes (1):
- cacna2d4.L (calcium channel, voltage-dependent, alpha 2/delta subunit 4 L homeolog): implicated via orthology, IEA based on CACNA2D4 (Hsa)
